Autoamputation
Homo sapiens, Harmonizome dataset DisGeNET Gene-Phenotype Associations

Spontaneous detachment (amputation) of an appendage from the body. (Human Phenotype Ontology, HP_0001218)

Link: https://www.disgenet.org/browser/0/1/0/C1833222
Set type: phenotype
Association: gene-phenotype associations curated from genetic association studies
Measurement: genetic association by data aggregation from genome-wide association and other genetic association studies

Genes (12):
KIF1A, NTRK1, SPTLC1, RAB7A, TGM1, SPTLC2, ATL1, WNK1, SCN9A, GJB2, KRT1, RETREG1
